Compound: PD230042
Species: Homo sapiens
Database: Probes & Drugs

Targets (4):
- MAPT (microtubule associated protein tau): biochemical pActivity 6.0
- TP53 (tumor protein p53): biochemical pActivity 8.0
- GAA (alpha glucosidase): biochemical pActivity 5.15
- CYP51A1 (cytochrome P450 family 51 subfamily A member 1): biochemical pActivity 7.2
